# JAK2 DOWNREGULATED PMBL

Organism: Homo sapiens
Source: SignatureDB (Staudt laboratory)

Genes (446):
- ABAT
- ABCB6
- ABHD13
- ADAP2
- ADCY4
- AFAP1
- AGAP3
- AGBL2
- ALPK1
- CARF
- AMPD3
- AMY1A
- ANAPC5
- ANKRA2
- ANKRD36BP2
- ANXA7
- APLF
- APOLD1
- ARHGAP10
- ARPC4
- ARSK
- ATF4
- ATMIN
- ATP1A1
- AVIL
- BACH1
- BAIAP2L2
- BAZ2B
- BBC3
- BBS12
- BCHE
- BCL2L11
- BCL7A
- BEST4
- BEX5
- BHLHE22
- BIRC6
- BPTF
- BRD8
- BRMS1L
- BTG2
- BTNL8
- TSPOAP1
- CATSPERZ
- C11orf65
- AAMDC
- PRR35
- GAS8-AS1
- CLMB
- LYRM9
- LINC00324
- MIR22HG
- LDLRAD4
- LINC00526
- C18orf54
- TRIR
- C19orf44
- SYNE4
- SERTAD4-AS1
- ICMT-DT
- C1orf56
- CIMAP3
- LINC00467
- GID8
- DZANK1
- LKAAEAR1
- GATD3
- C22orf39
- C2CD4B
- C2CD4C
- C2orf81
- XXYLT1
- TCAIM
- FAM241A
- SMIM14
- TMEM267
- CA13
- CAPN14
- CAPS
- CASC2
- CAT
- CBS
- CCDC144BP
- CCDC146
- DRC12
- SVBP
- CCDC87
- CCND3
- CCNYL1
- CD38
- CD69
- CD96
- CDKL3
- CDKN1B
- CDKN2D
- ADA2
- HDHD5-AS1
- CEND1
- CENPN
- CEP97
- CHAC1
- CHD2
- CHST7
- CLMN
- COX17
- COX19
- CPNE7
- CSNK1D
- CTH
- CTRB2
- CTSK
- CTSO
- ACKR3
- CXorf65
- DAZAP2
- DCXR
- WHRN
- DHFR
- DHRS2
- DHTKD1
- DIDO1
- DLGAP4
- DLX3
- DMD
- DMRTC1
- DNAJC28
- DNMBP
- DPY19L4
- DUSP18
- EEF1A1
- EEF1D
- EFNB2
- EGR1
- EHD1
- EIF3D
- EIF3H
- EIF4B
- EIF5A2
- ELFN1
- ELK3
- ELMOD2
- EMP2
- ENTPD4
- EPHA3
- EPS15
- ERCC6
- ETV6
- EZR
- FADS2
- FAM111A
- ZBED8L
- COX20
- FBXL14
- FKBP1B
- PPP3CA-DT
- FNBP1
- FTH1
- FYN
- GAB1
- GABARAPL1
- GGN
- GGPS1
- GKAP1
- GNAZ
- GNG13
- GNG7
- GOLPH3L
- GP9
- GRIN1
- GSTA4
- LARGE2
- HBP1
- HCFC2
- HCG27
- HIP1
- H2AC6
- H2AC8
- H2AC18
- HLA-G
- HNF1A
- HNRNPH1
- ICOSLG
- IFFO1
- IFNGR1
- IGHA1
- IKZF4
- IFNLR1
- INSL3
- DRC10
- IQGAP3
- IRX3
- FAM234A
- ITGAM
- ITM2B
- KANK2
- KATNAL2
- KCNMB2
- KDM3A
- KIAA0513
- BTBD8
- CEP126
- CCDC191
- CIPC
- KIF13B
- KISS1R
- KLHDC1
- KLHL14
- KLHL5
- KRCC1
- KRTAP5-1
- LCA5
- LIN37
- LOC100049716
- LOC100130987
- LOC100131582
- LOC100132147
- LOC100294033
- LOC100422737
- LOC100506748
- LOC100506797
- LOC145694
- LOC220594
- LOC283454
- LOC285141
- LOC285540
- LOC388630
- LOC393078
- LOC400027
- LOC401320
- LOC643201
- LOC646960
- LOC723972
- LOC728537
- LOC729852
- LOC730091
- LOC730144
- LOH12CR2
- LRIG1
- LRRC37B
- LRRC37BP1
- LRRFIP1
- LSP1
- LYPD3
- LYST
- MADCAM1
- MAP1LC3B
- MAPK10
- MARCKS
- MARVELD3
- MBNL2
- MC1R
- MDM2
- MEGF11
- MEIG1
- MMP14
- MON1B
- MORC3
- MUC2
- MUC5B
- MXD1
- MYL12A
- NBR1
- NCKAP1
- SPACA6
- PRDM10-DT
- C20orf204
- BRWD1-AS1
- NECAP1
- NIPAL3
- NMT2
- NOL4
- NOTCH4
- NOXO1
- NPEPPS
- NPM2
- NR3C1
- NRCAM
- NRN1L
- NRSN2
- OPTN
- OSBPL11
- OSBPL6
- OTOA
- PAGE4
- PAIP2B
- PAX4
- PBXIP1
- PCDHGA7
- PCMTD1
- PDE4DIP
- PDGFC
- PDXDC2P
- PELI1
- PFKFB3
- PFN4
- PGAM1
- PHLDB2
- PIGZ
- PKD2
- PKM
- PLA2G10
- POLR2A
- POM121
- PPM1A
- PPP2R1A
- PPP3CA
- PRDM2
- PRM3
- PSD3
- PTCD3
- PTEN
- PTH2
- PTK2
- PTPN18
- PYGM
- RAB11FIP1
- RAB44
- RAD21
- RANBP9
- RAP2B
- RAPGEF2
- RASAL1
- RCBTB1
- RECK
- REEP6
- RELL1
- REPS2
- RHO
- RIMS3
- RNF122
- RNF214
- RNF32
- RNFT2
- RPL21
- RPL3
- RPL37
- RPL37A
- RPL9
- RPLP0
- RPS14
- RPS15
- RPS19P7
- RPSA2
- RSPH1
- RSPH3
- RUFY3
- RUNX1
- S100A10
- S100A13
- SAV1
- SBF2
- SBK2
- SEC22B
- SEC61A2
- SENP8
- SERF2
- SIRT5
- SLC24A1
- SLC34A1
- SLC9A9
- SLU7
- SMAD3
- SNED1
- SNHG5
- SNRPD2
- SNTB1
- SNX9
- SOX17
- SOX8
- SP100
- SPAG8
- SPSB4
- SRGAP2C
- SRR
- STAT2
- STAT4
- STK17A
- STT3A
- STX5
- SUGT1P3
- SYNPO
- TAGAP
- TBC1D24
- TBL1XR1
- TBX19
- TCAP
- TCF15
- TDRD10
- TESK2
- THAP9
- SPMAP2
- TMEM139
- TMEM171
- TMEM191A
- TMEM191B
- CEMIP2
- TNKS2
- TNRC6B
- TRIO
- TSC22D3
- TTC21A
- ODAD4
- TTC7A
- TTLL1
- TUFT1
- UBA6
- UCHL1
- UGCG
- UPK3A
- USP53
- VAPA
- VEZF1
- VWA5B2
- WIPF2
- WNK1
- WTAP
- XRCC6
- ATP23
- YIPF3
- YPEL1
- YPEL2
- YPEL5
- ZBTB10
- ZC3H12A
- ZCCHC14
- ZCCHC7
- ZDBF2
- ZDHHC21
- ZFR2
- ZMAT1
- ZMYM1
- ZNF107
- ZNF226
- ZNF251
- ZNF322
- ZNF33A
- ZNF425
- ZNF516
- ZNF559-ZNF177
- ZNF585B
- ZNF718
- ZNF778
- ZNF780B
- ZNF818P
- ZNF876P
- ZSCAN10
